# L-glutamate uniporter activity (GO:0140788)

Organism: Homo sapiens
Source: miEAA, GO Annotations indirect mature

microRNAs (3):
hsa-miR-100-5p hsa-miR-26b-5p hsa-miR-335-5p
